GNF-PF-2776
Homo sapiens, DGIdb

Targets (6):
- ATAD5 (ATPase family AAA domain containing 5): DTC
- EHMT2 (euchromatic histone lysine methyltransferase 2): DTC
- IDH1 (isocitrate dehydrogenase (NADP(+)) 1): DTC
- KCNH2 (potassium voltage-gated channel subfamily H member 2): DTC
- MAPT (microtubule associated protein tau): DTC
- SMAD3 (SMAD family member 3): DTC
